Relations of Homo sapiens KCTD12 in curated interaction databases, through Pathway Commons

KCTD12 interacts with AKT3 (BioGRID) [PMID 28869606]; ARAP1 (BioGRID) [PMID 21275903]; ARHGEF39 (BioGRID) [PMID 33961781]; ATAD3A (BioGRID) [PMID 28869606]; ATG5 (IntAct) [PMID 17353931]; BAP1 (BioGRID) [PMID 35446349]; BCAR1 (IntAct) [PMID 28007913]; BIRC3 (BioGRID) [PMID 30948266]; CCNF (BioGRID) [PMID 36114006]; CD274 (BioGRID) [PMID 32941674]; CDC25A (BioGRID) [PMID 28675297]; CDC25B (BioGRID) [PMID 28869606]; CDC34 (BioGRID) [PMID 29564676]; CDK1 (BioGRID) [PMID 28869606]; CEP19 (IntAct/BioGRID) [PMID 26638075]; CEP97 (BioGRID) [PMID 30404837]; CFTR (IntAct) [PMID 36012204]; CHTF8 (BioGRID) [PMID 33961781]; CLPX (BioGRID) [PMID 28869606]; CLTCL1 (BioGRID) [PMID 33961781]; CUL3 (IntAct/BioGRID) [PMID 21145461]; CUL4B (IntAct) [PMID 21145461]; DDRGK1 (BioGRID) [PMID 32807901]; DLD (IntAct/BioGRID) [PMID 29128334]; DNAH14 (BioGRID) [PMID 33961781].
KCTD12 interacts with DNM1L (IntAct/BioGRID) [PMID 29128334]; DNPEP (BioGRID) [PMID 22863883]; DUSP11 (BioGRID) [PMID 33961781]; DVL2 (BioGRID) [PMID 36398662]; EIF1B (IntAct) [PMID 17353931]; EIF3I (BioGRID) [PMID 28869606]; ENDOG (BioGRID) [PMID 33961781]; ERGIC1 (BioGRID) [PMID 28869606]; EWSR1 (BioGRID) [PMID 24999758]; EYA4 (BioGRID) [PMID 28675297]; GABBR2 (BioGRID) [PMID 23996491]; GABPA (BioGRID) [PMID 22863883]; GNE (BioGRID) [PMID 22863883]; GNG2 (BioGRID) [PMID 33961781]; GSTM3 (BioGRID) [PMID 28869606]; GTF2F1 (BioGRID) [PMID 33961781]; HECTD1 (BioGRID) [PMID 33711283]; HLA-B (IntAct) [PMID 17353931]; KCTD16 (BioGRID) [PMID 33961781]; KPNA1 (BioGRID) [PMID 22863883]; LATS1 (BioGRID) [PMID 33961781]; LCA5 (IntAct/BioGRID) [PMID 26638075]; LGALS3 (BioGRID) [PMID 28869606]; LMNA (BioGRID) [PMID 22863883]; LRRK2 (IntAct/BioGRID) [PMID 31046837].
KCTD12 interacts with MAFB (BioGRID) [PMID 31822558]; MAPT (IntAct) [PMID 35063084]; MCC (IntAct) [PMID 17353931]; MYLK (IntAct/BioGRID) [PMID 32707033]; NAA40 (BioGRID) [PMID 33916271]; NCL (BioGRID) [PMID 22863883]; NSUN2 (BioGRID) [PMID 35831314]; NUDT16 (BioGRID) [PMID 33961781]; NUFIP2 (BioGRID) [PMID 29395067]; OSBP (BioGRID) [PMID 22863883]; OTUB1 (IntAct/BioGRID) [PMID 26752685]; PA2G4 (BioGRID) [PMID 28869606]; PARP1 (BioGRID) [PMID 28869606]; PCM1 (IntAct/BioGRID) [PMID 26638075]; PDHB (BioGRID) [PMID 28869606]; PDP1 (BioGRID) [PMID 35831314]; PIF1 (BioGRID) [PMID 33961781]; PLEKHA4 (BioGRID) [PMID 31091453]; PRR5 (BioGRID) [PMID 33961781]; PUSL1 (BioGRID) [PMID 33961781]; PYCR3 (BioGRID) [PMID 33961781]; RAB14 (BioGRID) [PMID 28869606]; RAB7A (BioGRID) [PMID 28869606]; RANBP6 (BioGRID) [PMID 22863883]; RARS1 (BioGRID) [PMID 28869606].
KCTD12 interacts with RASSF5 (IntAct/BioGRID) [PMID 20562859]; RCCD1 (IntAct/BioGRID) [PMID 24981860]; RELA (IntAct) [PMID 14743216]; RET (BioGRID) [PMID 26638075]; RIPK2 (IntAct/BioGRID) [PMID 17353931]; RNPS1 (BioGRID) [PMID 28869606]; RPGRIP1L (IntAct/BioGRID) [PMID 26638075]; RPL23 (BioGRID) [PMID 33961781]; RPL24 (BioGRID) [PMID 33961781]; RPS4X (BioGRID) [PMID 33961781]; SET (BioGRID) [PMID 28869606]; SF3A3 (BioGRID) [PMID 28869606]; SHTN1 (BioGRID) [PMID 22863883]; SMURF2 (BioGRID) [PMID 23973329]; SOCS2 (BioGRID) [PMID 28883622]; TCF7L2 (IntAct/BioGRID) [PMID 30833792]; TGOLN2 (BioGRID) [PMID 35696571]; TIA1 (BioGRID) [PMID 29395067]; TMED10 (BioGRID) [PMID 28869606]; TNFRSF1B (IntAct) [PMID 14743216]; TOMM22 (BioGRID) [PMID 28869606]; TOP3B (BioGRID) [PMID 35748872]; TPD52L1 (BioGRID) [PMID 33961781]; TRAF6 (IntAct) [PMID 17353931]; TRIM14 (BioGRID) [PMID 29053956].
KCTD12 interacts with TRIM67 (BioGRID) [PMID 36215168]; TSR3 (BioGRID) [PMID 33961781]; TWF1 (BioGRID) [PMID 28869606]; YTHDF1 (BioGRID) [PMID 33961781]; ZIC2 (BioGRID) [PMID 33961781]; ZNF792 (IntAct/BioGRID) [PMID 32296183].
KCTD12 is in a complex with GNB1 (CORUM) [PMID 24836506]; GNG2 (CORUM) [PMID 24836506].